acarbose
Homo sapiens, DrugCentral

Targets (5):
- MGAM (maltase-glucoamylase): inhibitor; mechanism of action; pIC50 5.697; enzyme
- GAA (alpha glucosidase): pIC50 5.3; enzyme
- SI (sucrase-isomaltase): pKi 6.609; enzyme
- AMY2A (amylase alpha 2A): inhibitor; mechanism of action; enzyme
- AMY1A (amylase alpha 1A): pIC50 6; enzyme
